Transcription factor: MBD1 (methyl-CpG binding domain protein 1)
Species: Homo sapiens
Database: ChEA3 tissue library, liver
Content: genes co-expressed with the factor in samples of this tissue

Co-expressed genes (300):
GGA3, TOP3B, PRKCSH, MOV10, NFRKB, MOGS, PKDCC, GBF1, EBF4, PRSS46P, ADD1, KDM5C, AC226119.4, COL4A5, ATP2A2, AKAP17A, ANAPC4, COL4A6, MUS81, AP3D1, ZBTB40, PLEKHH1, CXXC1, MAGED1, SCMH1,
NISCH, CNOT3, ASXL1, SLC1A3, CLSTN3, ZNF335, HYOU1, MAPK8IP3, ACAP3, ABCA7, TBC1D3K, PTPRM, PDIA4, FAM193B, GAK, ZNF558, LZTR1, CSNK1D, SKIC2, SCAP, PIGG, PI4KAP2, HSP90B1, CC2D1B, RP5-1187M17.10,
CASK, FLRT3, SUPT5H, HNRNPA1P27, SLC12A4, PLXNA3, CXCL17, WDR6, PTPN23, MAGED4B, HSPA5, RGL3, ATXN7L3, CRELD1, BCORL1, CALR, BRD2, DVL3, TUBGCP6, PACS2, SPINT1, EXOC7, SLC26A11, GRIPAP1, ALOX15B,
SPINK1, RP11-420K14.1, GGTLC5P, TSPYL2, IGSF3, NRDC, RPRM, PDIA6, MANF, CRELD2, LGI4, RCBTB1, DCAF5, GANAB, LEMD2, MOSPD1, OCRL, CGN, AFP, PTOV1, TAF1C, POLG, CC2D1A, ESRP1, OTUD5,
WASH6P, FLRT2, CAPN12, RAB15, GGT3P, LCN9, TNPO2, RNF215, CUL7, KCND1, CAPRIN2, ZMYM3, WASH2P, GBA2, FAM219B, DRAXINP1, RFX6, GPC3, RIC8A, SEC24C, PDIA3, PI4KA, RBM10, TMEM94, TNFRSF10B,
PPP1R12C, CDC42BPG, LAMA1, NAP1L4P1, SIPA1L1, MAST2, RRBP1, NINL, FOXP4, VPS16, MS4A18, DNAJB11, ZNF223, ZNF204P, VCP, CEACAM19, MAU2, PVR, NUCB1, MERTK, PGAP6, ATXN2L, NECTIN2, ZNF592, OFD1,
ALPK3, MIA-RAB4B, CABLES2, SLC39A7, DHX38, ZNF761, UBA1, UBQLN4, SLC25A36, TESK1, AK4, OTX2, ACIN1, AC013268.3, APBB1, AP1G2, USP19, ZNF202, MEGF8, ABCC10, HNRNPA1P64, FAM9A, FMOD, ATG4B, H2AP,
SREBF2, HDAC10, MSTO1, PACSIN2, SF3B2, ADCY6, SSXP10, SEC61A1, LAMB2, PPIL2, HS6ST2, RAF1, NPIPA1, DUSP13B, SMG5, TCF7L1, TRNP1, IHH, PPP4R3A, AKAP8L, DDOST, PHF8, S100A13, OR8Q1P, SMARCA1,
ARHGAP33, CCDC120, CH17-248H7.2, FLII, WDR27, CHKB-CPT1B, POFUT2, PGF, VN1R51P, RP11-228M15.1, RPAP1, GOLM1, SLC9A6, GGA1, VPS39, IGF2BP2, RBM5, AFDN, PBX2, DAGLA, TJAP1, PWWP3B, RNF40, F11R, CCNL2,
ZNF177, DENND4B, MAN2B1, CAMSAP3, GTPBP1, SHISA5, KHNYN, MUTYH, MSTO2P, RAB5B, ZNF211, CTD-2503O16.1, CLDN18, FHIP2B, DDX42, AP2A2, VAT1, MAPKAPK2, FYRD1, DOCK3, ASB12, LHFPL2, U2AF2, DAGLB, LRRC41,
BCAM, RNF10, OSBPL2, YTHDC1, SH3BP5L, LRCH4, WSB1, ZNF614, ZSCAN12P1, LMBR1L, SBF1, FAM219A, MEN1, TFE3, MANBA, SUCO, CPT1B, SGSM3, INTS3, NPC1, BICRA, SUGP2, PRPF40B, PARP6, EDA2R,
SCYL1, ISX, MAEA, OOSP2, STX3, OVOL2, MYRF, ANO9, GRB10, TMEM50B, GAS2L1P2, P2RY6, STX16, MYO3A, CATSPERH, MAP3K9, TMEM164, NT5C2, MMS19, EPHB4, TBC1D10B, DNM2, BRICD5, BIN1, VANGL2
